Organism: Danio rerio
Source: Alliance of Genome Resources disease annotations
Evidence codes: IEA electronic annotation

Associated genes (1):
- tnrc6a (trinucleotide repeat containing adaptor 6A): implicated via orthology, IEA based on TNRC6A (Hsa)

Disease: familial adult myoclonic epilepsy 6
A familial adult myoclonic epilepsy that has material basis in a heterozygous 5-bp repeat expansion in the TNRC6A gene on chromosome 16p12.1.
Identifier: DOID:0111696
Synonyms: BAFME6; benign adult familial myoclonic epilepsy 6; FAME6; familial cortical myoclonic tremor and epilepsy 6; familial cortical myoclonic tremor with epilepsy 6; FCMTE6
Parent terms: is a autosomal dominant disease; is a familial adult myoclonic epilepsy
